hypoplastic or aplastic tibia with polydactyly
Xenopus laevis, Alliance of Genome Resources disease annotations

A syndrome characterized by preaxial polydactyly of the hands and feet and hypoplasia or aplasia of the tibia that has material basis in heterozygous mutation in the SHH regulatory region (ZRS) located in intron 5 of the LMBR1 gene on chromosome 7q36.3.

Identifier: DOID:0111564
Synonyms: absence of tibia with polydactyly; absent tibia-polydactyly syndrome; hypoplasia of tibia with polydactyly; hypoplasia or aplasia of tibia with polydactyly; hypoplastic tibiae-postaxial polydactyly syndrome; polydactyly with absent tibia
Parent terms: is a autosomal dominant disease; is a polydactyly; is a syndrome; is a Ectromelia; is a Absence of Tibia
Evidence codes: IEA electronic annotation

Associated genes (3):
- lmbr1.L (limb development membrane protein 1 L homeolog): implicated via orthology, IEA based on LMBR1 (Hsa)
- shh.L (sonic hedgehog L homeolog): implicated via orthology, IEA based on SHH (Hsa)
- shh.S (sonic hedgehog S homeolog): implicated via orthology, IEA based on SHH (Hsa)
